Organism: Homo sapiens
Source: MSigDB 2026.2.Hs, GO biological process

Members (980):
AAMP, ABCC8, ABL1, ACACB, ACKR3, ACTA2, ACTC1, ACTG1, ACTN2, ACVR1, ACVR2B, ACVRL1, ADAM10, ADAM12, ADAM8, ADAMTS1, ADAMTS19, ADAMTS5, ADAMTS9, ADAP2, ADGRA2, ADGRB1, ADGRB2, ADGRB3, ADGRG1,
ADGRG6, ADIPOR2, ADM, ADM2, ADPRHL1, ADTRP, AGGF1, AGO1, AGO2, AGTR1, AHR, AIMP1, AKAP13, AKAP6, AKT1, AKT3, ALOX5, ALPK2, ALPK3, AMOT, AMOTL1, AMOTL2, ANG, ANGPT1, ANGPT2,
ANGPT4, ANGPTL3, ANGPTL4, ANGPTL7, ANK2, ANKRD1, ANXA1, ANXA2, ANXA3, APC, APELA, APLN, APLNR, APOD, APOH, APOLD1, AQP1, ARRB2, ASB2, ASB4, ASCL1, ATF2, ATP2B4, ATP5F1B, ATP5IF1,
ATP7A, AXIN2, BASP1, BBS4, BBS5, BBS7, BCAM, BCOR, BLOC1S6, BMP10, BMP2, BMP4, BMP5, BMP6, BMP7, BMPER, BMPR1A, BMPR2, BORCS8, BORCS8-MEF2B, BRCA1, BTG1, C1GALT1, C3, C3AR1,
C5, C5AR1, CACNA1C, CACNA1G, CACYBP, CAD, CALCA, CALCRL, CALR, CAMP, CARD10, CARMN, CASP8, CAV1, CAV3, CBY1, CCBE1, CCDC39, CCDC40, CCL11, CCL2, CCL24, CCM2, CCM2L, CCN3,
CCN6, CCNB1, CCR2, CCR3, CD160, CD34, CD36, CD40, CD93, CDC42, CDH11, CDH13, CDH5, CDK1, CDKL1, CDKN1A, CDKN1B, CEACAM1, CEMIP2, CER1, CFC1, CFC1B, CFLAR, CHD7, CHI3L1,
CHRD, CHRNA7, CIB1, CITED2, CLDN5, CLEC14A, CLIC3, CMA1, CNMD, COL18A1, COL1A1, COL1A2, COL3A1, COL4A1, COL4A2, COL4A3, CPE, CRB2, CREB3L1, CRELD1, CRIP1, CRIPTO, CRIPTO3, CSRP3, CTDP1,
CTH, CTNNB1, CTNND1, CUL7, CXADR, CXCL10, CXCL12, CXCL13, CXCL8, CXCR3, CXCR4, CYBB, CYP1B1, DAB2IP, DAG1, DAND5, DAW1, DCHS1, DCHS2, DCN, DDAH1, DDIT3, DHX36, DIPK2A, DKK1,
DLC1, DLL1, DLL4, DNAAF1, DNAAF19, DNAAF4, DNMT1, DSG2, DSP, DUSP6, DVL1, DVL2, DZIP1, E2F2, E2F7, E2F8, ECE1, ECE2, ECM1, ECSCR, EDN1, EDN2, EDNRA, EFEMP2, EFNA1,
EFNA3, EFNB2, EGF, EGFL7, EGFL8, EGFR, EGLN1, EGR1, EGR2, EGR3, EHD4, EIF2AK3, ELN, EMC10, EMILIN1, EMILIN2, EMP2, ENG, ENPEP, EPAS1, EPGN, EPHA1, EPHA2, EPHB1, EPHB2,
EPHB3, EPHB4, EPN1, EPN2, ERAP1, ERBB2, ERBB3, ERBB4, ERRFI1, ESM1, ETS1, F3, FASLG, FBLN5, FBN1, FBXW7, FER1L6, FES, FGF1, FGF10, FGF12, FGF18, FGF2, FGF3, FGF8,
FGF9, FGFBP1, FGFR2, FHL2, FHOD3, FKBP1A, FLRT2, FLRT3, FLT1, FLT4, FN1, FOLR1, FOXC1, FOXC2, FOXF1, FOXH1, FOXJ2, FOXL1, FOXN1, FOXN4, FOXO4, FOXP1, FOXS1, FRS2, FUT1,
FYN, FZD4, FZD7, G6PD, GAB1, GADD45A, GALNT11, GATA2, GATA3, GATA4, GATA5, GATA6, GDF2, GHRL, GHSR, GJA1, GJA5, GJB6, GLI1, GLI2, GLMN, GLUL, GNAI2, GP6, GPC3,
GPER1, GPLD1, GPNMB, GPR15, GREM1, GRN, GSK3A, GSK3B, GTF2I, HAND1, HAND2, HAS2, HCN4, HDAC5, HDAC7, HDAC9, HECTD1, HEG1, HES1, HEY1, HEY2, HEYL, HGS, HHEX, HIF1A,
HIF1AN, HIPK1, HIPK2, HK2, HLA-G, HMGA2, HMGB1, HMOX1, HOPX, HOXA1, HOXA3, HOXA5, HOXA7, HOXB13, HOXB3, HPGD, HPSE, HRG, HSPB1, HSPB6, HSPB7, HSPG2, HTN1, HTR2B, HYAL1,
ID1, ID2, IFT122, IGF1, IGFBP7, IHH, IL10, IL12A, IL12B, IL17F, IL18, IL1A, IL1B, IL6, IL6R, ILK, INHBA, INSR, IRX3, IRX4, ISL1, ISM1, ITGA2B, ITGA5, ITGAV,
ITGAX, ITGB1, ITGB1BP1, ITGB2, ITGB3, ITGB8, JAG1, JAK1, JAM3, JCAD, JMJD6, JMJD8, JPH2, JUP, KAT2A, KAT2B, KCNK2, KCNQ1, KDM6A, KDM6B, KDR, KIT, KLF2, KLF4, KLK3,
KRAS, KRIT1, KRT1, LDB3, LDLR, LEFTY1, LEMD2, LEP, LEPR, LGALS8, LOX, LOXL1, LOXL2, LRG1, LRP1, LRP2, LRP5, LRRC10, LYL1, MAML1, MAP2K3, MAP2K5, MATR3, MBD1, MBD2,
MBD3, MCAM, MDK, MDM4, MECP2, MED1, MEF2A, MEF2B, MEF2C, MEF2D, MEGF8, MEIS1, MEIS3, MEIS3P1, MEOX2, MESP1, MESP2, MIA3, MICAL2, MICALL1, MINAR1, MINAR2, MIR1-1, MIR100, MIR101-1,
MIR106B, MIR10A, MIR10B, MIR1224, MIR125A, MIR125B1, MIR126, MIR1298, MIR130A, MIR132, MIR133A1, MIR137, MIR138-1, MIR140, MIR143, MIR145, MIR146A, MIR149, MIR150, MIR153-1, MIR15A, MIR15B, MIR16-1, MIR17, MIR181B1,
MIR185, MIR18A, MIR1908, MIR193A, MIR195, MIR196A1, MIR199A1, MIR199B, MIR19A, MIR19B1, MIR200B, MIR200C, MIR204, MIR205, MIR206, MIR208A, MIR20A, MIR20B, MIR21, MIR210, MIR212, MIR214, MIR217, MIR22, MIR221,
MIR222, MIR223, MIR2355, MIR23A, MIR24-1, MIR25, MIR26A1, MIR27A, MIR27B, MIR296, MIR29A, MIR29B1, MIR29C, MIR30A, MIR30B, MIR30C1, MIR30E, MIR31, MIR320A, MIR329-1, MIR342, MIR34A, MIR34B, MIR34C, MIR361,
MIR375, MIR377, MIR378A, MIR410, MIR424, MIR451A, MIR483, MIR487B, MIR492, MIR494, MIR495, MIR497, MIR499A, MIR503, MIR505, MIR509-1, MIR548C, MIR590, MIR640, MIR873, MIR885, MIR9-1, MIR92A1, MIR939, MIR99B,
MIRLET7A1, MIRLET7B, MIRLET7F1, MIRLET7G, MIXL1, MKKS, MMP14, MMP2, MMP21, MMRN2, MSC, MSX1, MSX2, MTDH, MTHFD1, MTOR, MYBPC3, MYDGF, MYH11, MYH6, MYH7, MYH9, MYL2, MYL3, MYL7,
MYLK, MYLK2, MYLK3, MYOCD, NACA, NAXE, NCOA6, NDNF, NDRG4, NDUFV2, NEB, NEBL, NEK8, NF1, NFATC1, NFATC2, NFATC3, NFE2L2, NGFR, NINJ1, NIPBL, NKX2-5, NKX2-6, NKX3-1, NODAL,
NOG, NOS3, NOTCH1, NOTCH2, NOTCH3, NOTCH4, NOX1, NOX5, NPHP3, NPPA, NPPB, NPPC, NPR1, NPR2, NPY1R, NPY2R, NPY5R, NR2F2, NR4A1, NRAP, NRARP, NRCAM, NRG1, NRP1, NRP2,
NRXN1, NRXN3, NTRK1, NTRK3, NUCLEOLIN, NUS1, NXN, OBSL1, OLFM1, OR10J5, OSR1, OTULIN, OXCT1, OXT, PACSIN2, PAK1, PAK4, PANK2, PARVA, PAX6, PAX8, PAXIP1, PCNA, PCSK5, PDCD10,
PDCD4, PDCD6, PDCL3, PDE2A, PDE3B, PDGFA, PDGFB, PDGFD, PDGFRA, PDGFRB, PDLIM1, PDLIM2, PDLIM3, PDLIM4, PDLIM5, PDLIM7, PDPK1, PDPN, PECAM1, PF4, PGF, PGK1, PIK3C2A, PIK3CA, PIK3CB,
PIK3CD, PIK3CG, PIK3R3, PIK3R6, PIM1, PITX2, PKD1, PKD2, PKM, PKNOX1, PKP2, PLCG1, PLEC, PLK2, PLXDC1, PLXNA4, PLXND1, PML, POPDC1, POPDC2, POPDC3, POU4F1, POU4F2, POU5F1, POU6F1,
PPARA, PPARD, PPARG, PPP1R16B, PRCP, PRICKLE1, PRICKLE4, PRKCA, PRKCB, PRKD1, PRKD2, PRKX, PRL, PRMT1, PROK2, PROX1, PROX2, PTEN, PTGIS, PTGS2, PTK2, PTK2B, PTPN11, PTPN14, PTPN6,
PTPRB, PTPRM, PXDN, QKI, RAC1, RAMP1, RAMP2, RAP1A, RAPGEF2, RAPGEF3, RASA1, RASIP1, RB1, RBM20, RBM24, RBP4, RBPJ, RECK, RELA, REST, RGCC, RGS2, RGS4, RHOA, RHOB,
RHOJ, RIN2, RIPPLY3, RLN2, RNF207, RNF213, RNH1, ROBO1, ROBO2, ROBO4, ROCK1, ROCK2, RORA, RRAS, RSPO3, RTN4, RUNX1, RYR1, RYR2, S100A1, S100A7, S1PR1, SALL1, SARS1, SASH1,
SAT1, SCG2, SCN11A, SCN5A, SCUBE1, SCX, SEMA3C, SEMA3E, SEMA4A, SEMA5A, SEMA6A, SERPINB7, SERPINE1, SERPINF1, SERPINF2, SETDB2, SFRP1, SFRP2, SGCD, SGCG, SGCZ, SH3PXD2B, SHC1, SHH, SHOX2,
SIK1, SIRT1, SIRT6, SKI, SLC12A2, SLC12A6, SLC1A1, SLC2A10, SLC2A12, SLC31A1, SLC8A1, SLIT2, SLIT3, SMAD1, SMAD2, SMAD4, SMAD5, SMAD6, SMAD7, SMG9, SMO, SMOC2, SMYD1, SMYD2, SMYD3,
SMYD4, SNAI1, SNAI2, SOD2, SORBS2, SOX11, SOX17, SOX18, SOX4, SOX6, SOX9, SP1, SP100, SPARC, SPHK1, SPINK5, SPRED1, SPRY1, SPRY2, SPTBN4, SRF, SRPK2, SRPX2, STAB1, STAB2,
STARD13, STAT1, STIL, STIM1, STK11, STRA6, SULF1, SVEP1, SYK, SYNJ2BP, SYNPO2L, TAB2, TBX1, TBX18, TBX19, TBX2, TBX20, TBX3, TBX4, TBX5, TBXA2R, TBXT, TCAP, TCF21, TCF7L2,
TEK, TERT, TFAP2B, TGFB1, TGFB2, TGFB3, TGFBI, TGFBR1, TGFBR2, TGFBR3, TGM2, TH, THBS1, THBS2, THBS4, THY1, TIE1, TJP1, TLR3, TMED2, TMEM100, TMEM201, TMEM215, TMEM65, TMIGD2,
TNF, TNFAIP3, TNFRSF12A, TNFRSF1A, TNFRSF1B, TNFSF12, TNMD, TNN, TNNC1, TNNI3, TNNT2, TOMM70, TP73, TPM1, TRAF3IP2, TSC2, TSPAN12, TSPAN18, TTN, TWIST1, UCN2, UNC13D, UTY, VANGL2, VASH1,
VASH2, VCAM1, VEGFA, VEGFB, VEGFC, VEGFD, VGLL4, WARS1, WDR11, WFDC2, WNK1, WNT11, WNT3A, WNT4, WNT5A, WNT7B, WT1, XBP1, YAP1, YJEFN3, YWHAZ, YY1, ZC3H12A, ZDHHC16, ZFPM1,
ZFPM2, ZG16B, ZIC3, ZNF304, ZNF354C

Gene set: GOBP_CIRCULATORY_SYSTEM_DEVELOPMENT
circulatory system development
Exact source: GO:0072359
